Organism: Xenopus laevis
Source: Gene Ontology annotations
Aspect: biological process
Evidence codes: IEA electronic annotation

Genes annotated directly (2):
- spast.L (spastin L homeolog): acts upstream of or within, IEA
- spast.S (spastin S homeolog): acts upstream of or within, IEA

Further genes annotated to more specific terms (9):
mtmr4.L, mtmr3.S, aurkb.S, snx33.S, plk1.S, aurkb.L, mtmr4.S, chmp4c.L, mtmr3.L

GO term: cytokinetic process
A cellular process that is involved in cytokinesis (the division of the cytoplasm of a cell and its separation into two daughter cells).
Identifier: GO:0032506
Parent terms: is a cell cycle process; part of cytokinesis
Child terms with annotated genes: cleavage furrow formation (4); mitotic cytokinetic process (8)
